Organism: Homo sapiens
Source: miEAA, miRWalk GO mature

microRNAs (12):
- hsa-miR-10b-5p
- hsa-miR-17-3p
- hsa-miR-19a-3p
- hsa-miR-25-3p
- hsa-miR-30b-5p
- hsa-miR-32-5p
- hsa-miR-320a-3p
- hsa-miR-330-3p
- hsa-miR-346
- hsa-miR-484
- hsa-miR-92b-3p
- hsa-miR-96-5p

microRNA set: GO0008469 histone arginine n methyltransferase activity
